microRNA set: Tsc22d3
Species: Mus musculus
Database: miEAA, TransmiR Transcription factors precursor

microRNAs (1):
- mmu-mir-101c
